# NFI1

Organism: Saccharomyces cerevisiae
Source: YeastEnrichr library PPI Hubs BioGRID 2018
Set type: interaction partners of the named gene

Genes (127):
- ADH2 (alcohol dehydrogenase ADH2)
- ADY3 (Ady3p)
- ARA1 (D-arabinose 1-dehydrogenase (NAD(P)(+)) ARA1)
- ARC18 (Arc18p)
- ARP7 (Arp7p)
- ARP8 (Arp8p)
- BBC1 (Bbc1p)
- BEM4 (Bem4p)
- BIK1 (Bik1p)
- BIM1 (microtubule-binding protein BIM1)
- CAR2 (ornithine-oxo-acid transaminase)
- CBF2 (Cbf2p)
- CCR4 (CCR4-NOT core exoribonuclease subunit CCR4)
- CDC11 (septin CDC11)
- CDC25 (Ras family guanine nucleotide exchange factor CDC25)
- CDC3 (septin CDC3)
- CDC39 (CCR4-NOT core subunit CDC39)
- CRM1 (exportin CRM1)
- CUZ1 (Cuz1p)
- DBP5 (ATP-dependent RNA helicase DBP5)
- DHH1 (DExD/H-box ATP-dependent RNA helicase DHH1)
- DOP1 (Dop1p)
- DPM1 (dolichyl-phosphate beta-D-mannosyltransferase)
- EBP2 (Ebp2p)
- ECM11 (Ecm11p)
- ELG1 (Elg1p)
- EMW1 (tetratricopeptide repeat-containing protein EMW1)
- ERG26 (sterol-4-alpha-carboxylate 3-dehydrogenase (decarboxylating))
- ERG9 (bifunctional farnesyl-diphosphate farnesyltransferase/squalene synthase)
- ESC1 (Esc1p)
- EXO1 (Rad2 family nuclease EXO1)
- FAA4 (long-chain fatty acid-CoA ligase FAA4)
- FKS1 (1,3-beta-D-glucan synthase)
- FPY1 (flavin adenine dinucleotide pyrophosphatase)
- GAL11 (Gal11p)
- GCN2 (serine/threonine-protein kinase GCN2)
- GCN20 (putative AAA family ATPase GCN20)
- GFD2 (Gfd2p)
- GIS1 (histone demethylase GIS1)
- GSF2 (Gsf2p)
- GTF2I
- GTF2IRD1
- GUT2 (glycerol-3-phosphate dehydrogenase)
- INO80 (chromatin-remodeling ATPase INO80)
- IRC20 (E3 ubiquitin-protein ligase IRC20)
- ISW1 (chromatin-remodeling ATPase ISW1)
- KAP114 (karyopherin KAP114)
- KAR9 (Kar9p)
- LAP2 (bifunctional aminopeptidase/epoxide hydrolase)
- LEU1 (3-isopropylmalate dehydratase LEU1)
- LIF1 (Lif1p)
- LIN1 (U5 snRNP complex subunit LIN1)
- MAE1 (malate dehydrogenase (oxaloacetate-decarboxylating))
- MCM16 (Mcm16p)
- MCM6 (MCM DNA helicase complex subunit MCM6)
- MET10 (sulfite reductase subunit alpha)
- MIS1 (trifunctional formate-tetrahydrofolate ligase/methenyltetrahydrofolate cyclohydrolase/methylenetetrahydrofolate dehydrogenase MIS1)
- MOT1 (DNA-binding ATPase)
- MPT5 (Mpt5p)
- MRE11 (MRX complex nuclease subunit)
- NAP1 (histone chaperone NAP1)
- NAT1 (peptide alpha-N-acetyltransferase complex A subunit NAT1)
- NDC80 (kinetochore-associated Ndc80 complex subunit NDC80)
- NFI1 (SUMO ligase NFI1)
- NIP1 (translation initiation factor eIF3 core subunit c)
- NIP100 (Nip100p)
- NNR2 (NADHX dehydratase)
- NPA3 (GTPase NPA3)
- NSE5 (Smc5-Smc6 complex subunit NSE5)
- NUG1 (RNA-binding GTPase NUG1)
- NUP133 (Nup133p)
- NUP170 (Nup170p)
- OXP1 (5-oxoprolinase)
- OYE2 (NADPH dehydrogenase)
- PAC1 (Pac1p)
- POB3 (FACT complex subunit POB3)
- POL30 (proliferating cell nuclear antigen)
- PRB1 (proteinase B)
- PRP45 (mRNA splicing protein PRP45)
- PRT1 (translation initiation factor eIF3 core subunit b)
- PUF2 (Puf2p)
- QRI1 (UDP-N-acetylglucosamine diphosphorylase)
- RAD1 (ssDNA endodeoxyribonuclease RAD1)
- REA1 (AAA family ATPase midasin)
- RET2 (coatomer subunit delta)
- RFC1 (replication factor C subunit 1)
- RFC3 (replication factor C subunit 3)
- RPB11 (DNA-directed RNA polymerase II core subunit RPB11)
- RPB2 (DNA-directed RNA polymerase II core subunit RPB2)
- RPB3 (DNA-directed RNA polymerase II core subunit RPB3)
- RPB8 (DNA-directed RNA polymerase core subunit RPB8)
- RPN11 (proteasome regulatory particle lid subunit RPN11)
- RPN9 (proteasome regulatory particle lid subunit RPN9)
- RPO21 (DNA-directed RNA polymerase II core subunit RPO21)
- RSC3 (Rsc3p)
- RSC58 (Rsc58p)
- RSC8 (Rsc8p)
- RSP5 (NEDD4 family E3 ubiquitin-protein ligase)
- RTT102 (Rtt102p)
- RVB2 (RuvB family ATP-dependent DNA helicase reptin)
- SAW1 (DNA-binding protein SAW1)
- SDS24 (Sds24p)
- SEC18 (AAA family ATPase SEC18)
- SIR4 (chromatin-silencing protein SIR4)
- SLX5 (SUMO-targeted ubiquitin ligase complex subunit SLX5)
- SLX8 (SUMO-targeted ubiquitin ligase complex subunit SLX8)
- SMT3 (SUMO family protein SMT3)
- SPC24 (kinetochore-associated Ndc80 complex subunit SPC24)
- SPC42 (Spc42p)
- SPT16 (chromatin-remodeling protein SPT16)
- SRS2 (DNA helicase SRS2)
- SSB2 (Hsp70 family ATPase SSB2)
- SUA7 (transcription factor SUA7)
- THR1 (homoserine kinase)
- TOP2 (DNA topoisomerase 2)
- TPS1 (alpha,alpha-trehalose-phosphate synthase (UDP-forming) TPS1)
- TRP2 (anthranilate synthase TRP2)
- TRX3 (Trx3p)
- UBC9 (E2 SUMO-conjugating protein UBC9)
- UBP6 (ubiquitin-specific protease UBP6)
- ULP1 (SUMO protease ULP1)
- VIP1 (inositol polyphosphate kinase VIP1)
- VMA8 (H(+)-transporting V1 sector ATPase subunit D)
- YBL005W-B (gag-pol fusion protein)
- YHM2 (Yhm2p)
- YMR315W (uncharacterized protein)
- YPK1 (serine/threonine protein kinase YPK1)
